Phenotype: Intrahepatic biliary atresia
Species: Homo sapiens
Database: Human Phenotype Ontology gene annotations
Description: Atresia in the intrahepatic bile duct.
Identifier: HP:0005248
Synonyms: Bile duct paucity; Intrahepatic atresia of biliary duct
Parent terms: is a Biliary atresia; is a Abnormal intrahepatic bile duct morphology

Genes with this phenotype in their diseases (8):
- CC2D2A (coiled-coil and C2 domain containing 2A): Joubert syndrome with hepatic defect (ORPHA:1454, very frequent)
- CLDN1 (claudin 1): neonatal ichthyosis-sclerosing cholangitis syndrome (OMIM:607626, 1/3)
- INPP5E (inositol polyphosphate-5-phosphatase E): Joubert syndrome with hepatic defect (ORPHA:1454, very frequent)
- RPGRIP1L (RPGRIP1 like): Joubert syndrome with hepatic defect (ORPHA:1454, very frequent)
- TCTN3 (tectonic family member 3): Joubert syndrome 18 (OMIM:614815, 6/8)
- TMEM67 (transmembrane protein 67): Joubert syndrome with hepatic defect (ORPHA:1454, very frequent)
- VIPAS39 (VPS33B interacting protein, apical-basolateral polarity regulator, spe-39 homolog): Arthrogryposis-renal dysfunction-cholestasis syndrome (ORPHA:2697, occasional)
- VPS33B (VPS33B late endosome and lysosome associated): arthrogryposis, renal dysfunction, and cholestasis 1 (OMIM:208085, 7/16); Arthrogryposis-renal dysfunction-cholestasis syndrome (ORPHA:2697, occasional)
